# regulation of cell growth

Organism: Gallus gallus
Source: Gene Ontology annotations
Aspect: biological process
Evidence codes: IBA biological aspect of ancestor; IEA electronic annotation; IMP mutant phenotype; ISS sequence or structural similarity; TAS traceable author statement

Any process that modulates the frequency, rate, extent or direction of cell growth.

Genes annotated directly (6):
- BAP1 (BRCA1 associated protein 1): involved in, IEA; ISS
- MAD2L2 (mitotic arrest deficient 2 like 2): involved in, IMP PMID:15988022
- P83145: involved in, TAS PMID:11163312
- ROS1 (ROS proto-oncogene 1, receptor tyrosine kinase): involved in, ISS
- STK11 (serine/threonine kinase 11): involved in, IEA; ISS
- WFDC1 (WAP four-disulfide core domain 1): involved in, IBA

Genes annotated directly: involved in, IEA (17):
IGFBP7, URI1, FAM107A, NUBP1, ATAD3B, PTCH2, MTOR, TNC, DCUN1D5, RPTOR, BMPR2, LAMTOR1, KAZALD1, JADE1, KIF14, ING4, LOC769726

Further genes annotated to more specific terms (118):
- A0A8V0YDX6
- ABL1 (ABL proto-oncogene 1, non-receptor tyrosine kinase)
- ACVR1B (activin A receptor type 1B)
- ADAM10 (ADAM metallopeptidase domain 10)
- ADAM17 (ADAM metallopeptidase domain 17)
- BCL6 (BCL6 transcription repressor)
- BMP10 (bone morphogenetic protein 10)
- BRAT1 (BRCA1 associated ATM activator 1)
- BRCA1 (BRCA1 DNA repair associated)
- CCN3 (cellular communication network factor 3)
- CDC42 (cell division cycle 42)
- CDH2 (cadherin 2)
- CDHR2 (cadherin related family member 2)
- CDKN1B (cyclin dependent kinase inhibitor 1B)
- CDKN2AIP (CDKN2A interacting protein)
- CEP43 (centrosomal protein 43)
- CGRRF1 (cell growth regulator with ring finger domain 1)
- CPNE9 (copine family member 9)
- CRLF3 (cytokine receptor like factor 3)
- CTTN (cortactin)
- DCBLD2 (discoidin, CUB and LCCL domain containing 2)
- DCSTAMP (dendrocyte expressed seven transmembrane protein)
- DCUN1D3 (defective in cullin neddylation 1 domain containing 3)
- DDX49 (DEAD-box helicase 49)
- DIP2B (disco interacting protein 2 homolog B)
- DNAJB2 (DnaJ heat shock protein family (Hsp40) member B2)
- DSCAM (DS cell adhesion molecule)
- EFNA5 (ephrin A5)
- EGFR (epidermal growth factor receptor)
- EIF4G1 (eukaryotic translation initiation factor 4 gamma 1)
- EIF4G2 (eukaryotic translation initiation factor 4 gamma 2)
- ENPP1 (ectonucleotide pyrophosphatase/phosphodiesterase 1)
- EPHA7 (EPH receptor A7)
- ERBB2 (erb-b2 receptor tyrosine kinase 2)
- EXOSC2 (exosome component 2)
- FBP1 (fructose-bisphosphatase 1)
- FHL1 (four and a half LIM domains 1)
- FRZB (frizzled related protein)
- GAS1 (growth arrest specific 1)
- GOLGA4 (golgin A4)
- HDGFRP2 (hepatoma-derived growth factor-related protein 2)
- HNF4A (hepatocyte nuclear factor 4 alpha)
- HYAL1 (hyaluronoglucosaminidase 1)
- HYAL2 (hyaluronidase 2)
- IGF1 (insulin like growth factor 1)
- IHH (indian hedgehog)
- INHBA (inhibin beta A subunit)
- INO80 (INO80 complex subunit)
- IP6K2 (inositol hexakisphosphate kinase 2)
- ISLR (immunoglobulin superfamily containing leucine rich repeat)
- ISLR2 (immunoglobulin superfamily containing leucine rich repeat 2)
- ITSN2 (intersectin 2)
- JUP (junction plakoglobin)
- KLHL22 (kelch like family member 22)
- LATS2 (large tumor suppressor kinase 2)
- LGI1 (leucine rich glioma inactivated 1)
- LOC101748755 (copine-5-like)
- MAP2 (microtubule associated protein 2)
- MAP3K13 (mitogen-activated protein kinase kinase kinase 13)
- MINAR1 (membrane integral NOTCH2 associated receptor 1)
- MSX1 (msh homeobox 1)
- MTPN (myotrophin)
- MUL1 (mitochondrial E3 ubiquitin protein ligase 1)
- MYL2 (myosin, light chain 2, regulatory, cardiac, slow)
- NAIF1 (nuclear apoptosis inducing factor 1)
- NME6 (NME/NM23 nucleoside diphosphate kinase 6)
- NTN1 (netrin 1)
- NTRK2 (neurotrophic receptor tyrosine kinase 2)
- OLFM1 (olfactomedin 1)
- OSGIN1 (oxidative stress induced growth inhibitor 1)
- OSGIN2 (oxidative stress induced growth inhibitor family member 2)
- OSTN (osteocrin)
- OVOB (ovomucin subunit beta)
- PABIR1 (PABIR family member 3)
- PARK2 (parkin RBR E3 ubiquitin protein ligase)
- PLXNA4 (plexin A4)
- POU4F2 (POU class 4 homeobox 2)
- PPP1R19B (protein phosphatase 1 regulatory subunit 19B)
- PPT1 (palmitoyl-protein thioesterase 1)
- PSMD10 (proteasome 26S subunit, non-ATPase 10)
- PTHLH (parathyroid hormone like hormone)
- PTPRS (protein tyrosine phosphatase, receptor type S)
- RACK1 (receptor for activated C kinase 1)
- RASAL1 (RAS protein activator like 1)
- RB1 (RB transcriptional corepressor 1)
- RBBP7 (RB binding protein 7, chromatin remodeling factor)
- RIMS1 (regulating synaptic membrane exocytosis 1)
- SDCBP (syndecan binding protein)
- SEMA3G (semaphorin 3G)
- SEMA4D (semaphorin 4D)
- SEMA7A (semaphorin 7A)
- SESN1 (sestrin 1)
- SESN2 (sestrin 2)
- SFN (stratifin)
- SFRP1 (secreted frizzled related protein 1)
- SFRP2 (secreted frizzled related protein 2)
- SIN3A (SIN3 transcription regulator family member A)
- SLC25A33 (solute carrier family 25 member 33)
- SLIT2 (slit guidance ligand 2)
- SLIT3 (slit guidance ligand 3)
- SMARCA2 (SWI/SNF related, matrix associated, actin dependent regulator of chromatin, subfamily a, member 2)
- SMARCA4 (SWI/SNF related, matrix associated, actin dependent regulator of chromatin, subfamily a, member 4)
- ST7L (suppression of tumorigenicity 7 like)
- SUPV3L1 (Suv3 like RNA helicase)
- SYT17 (synaptotagmin 17)
- SYT4 (synaptotagmin 4)
- TGFB2 (transforming growth factor beta 2)
- TRIM32 (tripartite motif containing 32)
- TRPV2 (transient receptor potential cation channel subfamily V member 2)
- TWF2 (twinfilin actin binding protein 2)
- ULK1 (unc-51 like autophagy activating kinase 1)
- ULK2 (unc-51 like autophagy activating kinase 2)
- VGLL4 (vestigial like family member 4)
- VIM (vimentin)
- WT1 (Wilms tumor 1)
- YAP1 (Yes associated protein 1)
- ZFYVE27 (zinc finger FYVE-type containing 27)
- ZNF639 (zinc finger protein 639)

Identifier: GO:0001558
Parent terms: is a regulation of growth; is a regulation of cellular component organization
Regulates: regulates cell growth
Child terms with annotated genes: positive regulation of cell growth (59); negative regulation of cell growth (63); regulation of cell growth involved in cardiac muscle cell development (1); regulation of extent of cell growth (30); regulation of chondrocyte hypertrophy (2); regulation of dendrite extension (11)
